SEPT3
Homo sapiens, Enrichr library huMAP

Set type: proteins that physically interact with the named protein or belong to its complex
Resource: http://proteincomplexes.org/

Genes (9):
- SEPTIN14 (septin 14)
- SEPTIN11 (septin 11)
- SEPTIN8 (septin 8)
- SEPTIN2 (septin 2)
- SEPTIN7 (septin 7)
- SEPTIN5 (septin 5)
- SEPTIN9 (septin 9)
- SEPTIN10 (septin 10)
- SEPTIN6 (septin 6)
